Gene list: nodular medulloblastoma
Species: Homo sapiens
Database: Harmonizome dataset DISEASES Text-mining Gene-Disease Association Evidence Scores
Set type: disease
Association: gene-disease associations from automated text-mining of biomedical literature
Measurement: association by text-mining

Genes (10):
DOCK6 SUFU GLI2 SLC5A7 SHH GLI1 MYCN PTCH1 GFAP IL6
